NONHSAG016976
Homo sapiens, miEAA, NPInter precursor

microRNAs (14):
hsa-mir-107, hsa-mir-150, hsa-mir-181c, hsa-mir-181d, hsa-mir-194-2, hsa-mir-216b, hsa-mir-222, hsa-mir-29c, hsa-mir-30c-1, hsa-mir-32, hsa-mir-421, hsa-mir-451a, hsa-mir-6807, hsa-mir-6838
